Gene set: CTBP2 (part 2 of 3)
Species: Homo sapiens
Database: Harmonizome dataset ENCODE Transcription Factor Targets
Description: C-terminal binding protein 2. This gene produces alternative transcripts encoding two distinct proteins. One protein is a transcriptional repressor, while the other isoform is a major component of specialized synapses known as synaptic ribbons. Both proteins contain a NAD+ binding domain similar to NAD+-dependent 2-hydroxyacid dehydrogenases. A portion of the 3' untranslated region was used to map this gene to chromosome 21q21.3; however, it was noted that similar loci elsewhere in the genome are likely. Blast analysis shows that this gene is present on chromosome 10. Several transcript variants encoding two different isoforms have been found for this gene. [provided by RefSeq, Feb 2014] (NCBI Entrez Gene Database, 1488)
Link: http://www.ncbi.nlm.nih.gov/gene/1488
Set type: transcription factor
Association: target gene-transcription factor associations by binding of transcription factor near transcription start site of gene
Measurement: transcription factor DNA-binding by ChIP-seq

Genes, continued:
GSTP1, GSX1, GSX2, GTF2H3, GTF2H5, GTF2I, GTF3A, GTF3C4, GTPBP10, GUCY1A1, GUCY1A2, GUCY1B1, GUK1, GULP1, GXYLT1, GYG1, H1-0, H1-10, H1-10-AS1, H1-3, H2AC20, H2AC25, H2AZ1, H2BC21, H2BC26,
H4C16, HAAO, HABP4, HACD1, HACD2, HACD4, HADH, HAGH, HAGHL, HAND1, HAND2, HAND2-AS1, HAP1, HAPLN1, HAPLN3, HAPLN4, HAS2, HAS2-AS1, HAS3, HAUS2, HAUS6, HAUS8, HBM, HBP1, HBQ1,
HCFC1, HCFC2, HCG25, HCN1, HCN3, HCN4, HCRT, HCRTR2, HDAC1, HDAC11, HDAC5, HDAC7, HDDC3, HDGF, HDGFL3, HDHD3, HDLBP, HEBP1, HEBP2, HECTD1, HECTD3, HECW1, HECW2, HEG1, HELQ,
HELT, HEMK1, HEPN1, HERC1, HERC3, HERC4, HERC5, HERC6, HERPUD1, HES1, HES2, HES3, HES4, HES6, HES7, HEXIM2, HEY1, HEY2, HFM1, HHAT, HHEX, HHIP, HIBCH, HINT3, HIP1,
HIPK2, HIPK3, HIVEP1, HIVEP2, HLCS, HLF, HLTF, HLX, HMBOX1, HMCES, HMCN1, HMGA1, HMGA2, HMGB2, HMGCLL1, HMGN2, HMOX2, HMSD, HMX1, HMX2, HMX3, HNF1B, HNRNPA2B1, HNRNPD, HNRNPDL,
HNRNPH1, HNRNPLL, HNRNPR, HNRNPUL1, HOATZ, HOMER1, HOMER2, HOOK3, HOTAIRM1, HOTTIP, HOXA1, HOXA10, HOXA10-HOXA9, HOXA11, HOXA11-AS, HOXA13, HOXA2, HOXA4, HOXA5, HOXA7, HOXA9, HOXB2, HOXB3, HOXB4, HOXB5,
HOXB6, HOXB7, HOXB8, HOXB9, HOXC10, HOXC11, HOXC12, HOXC13, HOXC4, HOXC5, HOXC6, HOXC8, HOXC9, HOXD10, HOXD11, HOXD12, HOXD13, HOXD3, HOXD4, HOXD8, HOXD9, HP1BP3, HPCAL1, HPD, HPF1,
HPGD, HPS3, HPS6, HPSE, HPSE2, HR, HRAS, HRH2, HRK, HS1BP3, HS2ST1, HS3ST1, HS3ST2, HS3ST3A1, HS3ST3B1, HS3ST4, HS6ST1, HS6ST3, HSBP1L1, HSF4, HSP90AA1, HSPA13, HSPA4L, HSPA8, HSPB1,
HSPBAP1, HSPD1, HSPE1, HSPE1-MOB4, HSPH1, HTATIP2, HTR1B, HTR2C, HTR5A, HTR6, HTR7, HTR7P1, HTRA1, HTRA2, HTRA3, HTRA4, HUNK, HUS1, HYCC2, HYOU1, IARS2, IBTK, ICA1L, ICAM5, ICOSLG,
ID1, ID4, IDE, IDH1, IDH2, IDI1, IDNK, IER3, IER5, IER5L, IFFO1, IFFO2, IFI27L2, IFI6, IFIH1, IFIT5, IFNAR1, IFT20, IFT74, IFT80, IGDCC3, IGDCC4, IGF1R, IGF2-AS, IGF2BP1,
IGF2BP2, IGF2BP3, IGFBP1, IGFBP2, IGFBP3, IGFBP5, IGFBP6, IGFBP7, IGHMBP2, IGSF21, IGSF9, IHH, IKBIP, IKBKB, IKBKE, IKZF2, IKZF3, IL11, IL11RA, IL12A, IL13, IL15, IL15RA, IL17RA, IL17RB,
IL17RC, IL17RD, IL1RAP, IL1RAPL2, IL20RA, IL27RA, IL6ST, IL7, IMMP2L, IMPA2, INA, INAFM1, INAVA, ING1, ING2, ING3, ING4, INHBB, INO80C, INO80D, INPP1, INPP5A, INPPL1, INSIG1, INSM1,
INSM2, INSRR, INSYN1, INSYN2A, INTS10, INTS12, INTS13, INTS15, INTS4, INTS6, INTS7, INTS8, INTS9, IPMK, IPO4, IPO7, IPO8, IPPK, IQGAP2, IRAG1-AS1, IRAK1BP1, IRAK3, IRF1, IRF2, IRF2BP1,
IRF2BP2, IRF2BPL, IRF4, IRS1, IRS4, IRX1, IRX2, IRX2-DT, IRX3, IRX4, IRX5, IRX6, ISCA1, ISL1, ISL2, ISLR2, ISM1, ISOC1, ISOC2, IST1, ITFG2, ITGA1, ITGA11, ITGA2, ITGA4,
ITGA9, ITGAV, ITGB1, ITGB1BP1, ITGB2, ITGB3, ITGB3BP, ITGB4, ITGB5, ITGB8, ITM2A, ITPK1, ITPKA, ITPKB, ITPR1, ITPR2, ITPR3, ITPRID2, ITSN2, IWS1, IZUMO4, JADE1, JADE2, JAG1, JAK1,
JAK2, JAKMIP2, JAM2, JAM3, JHY, JMJD1C, JOSD1, JOSD2, JPH1, JPH3, JPT1, JPX, JRK, JRKL, JUN, JUNB, JUP, KANK1, KANK2, KANK4, KARS1, KAT2B, KAT6A, KAT6B, KATNA1,
KATNAL1, KATNBL1, KAZALD1, KAZN, KBTBD2, KBTBD4, KCNA3, KCNA4, KCNAB2, KCNB1, KCNB2, KCNC2, KCND2, KCND3, KCNF1, KCNG1, KCNG3, KCNH1, KCNH2, KCNH3, KCNH6, KCNH7, KCNH8, KCNIP4, KCNJ12,
KCNJ2, KCNJ3, KCNJ4, KCNJ5, KCNJ6, KCNK12, KCNK13, KCNK17, KCNK4, KCNK5, KCNMA1, KCNMB4, KCNN1, KCNN2, KCNQ3, KCNQ5, KCNS3, KCNT2, KCNV1, KCTD10, KCTD11, KCTD12, KCTD14, KCTD15, KCTD18,
KCTD19, KCTD20, KCTD3, KCTD8, KDELR2, KDF1, KDM1A, KDM1B, KDM2B, KDM3A, KDM4C, KDM5A, KDM5B, KDM5C, KDM7A, KDR, KDSR, KHDC1, KHDRBS2, KHDRBS3, KHK, KIAA0040, KIAA0232, KIAA0319, KIAA0319L,
KIAA0586, KIAA1217, KIAA1328, KIAA1614, KICS2, KIF1B, KIF21A, KIF21B, KIF26A, KIF26B, KIF2A, KIF2C, KIF5A, KIF5C, KIF9, KIFAP3, KIFC2, KIRREL1, KIRREL3-AS3, KISS1R, KIT, KITLG, KIZ, KLF1, KLF10,
KLF12, KLF13, KLF14, KLF15, KLF2, KLF3, KLF4, KLF5, KLF6, KLF7, KLHDC10, KLHDC7A, KLHDC8B, KLHL12, KLHL14, KLHL18, KLHL2, KLHL21, KLHL22, KLHL23, KLHL25, KLHL3, KLHL32, KLHL8, KLLN,
KLRG2, KMT2A, KMT2D, KMT2E, KMT5B, KNTC1, KPNA2, KPNB1, KRCC1, KREMEN1, KREMEN2, KRI1, KRIT1, KRT7, KRTCAP2, KSR2, KYAT1, L3MBTL1, L3MBTL3, L3MBTL4, LACC1, LAMA1, LAMA3, LAMA4, LAMB1,
LAMB3, LAMC1, LAMC2, LAMP3, LAMP5, LAMTOR2, LANCL2, LARGE1, LARGE2, LARP1B, LARP6, LARP7, LATS2, LAYN, LBH, LBR, LBX1, LBX2, LCA5, LCA5L, LCN10, LCOR, LCORL, LDAH, LDB1,
LDHA, LDHB, LEF1, LEKR1, LEMD2, LENG9, LEPROTL1, LETM1, LETM2, LGALS3, LGALS8-AS1, LGI2, LGI3, LGR5, LHCGR, LHFPL2, LHFPL3, LHFPL4, LHFPL6, LHPP, LHX1, LHX2, LHX4, LHX5, LHX6,
LHX9, LIF, LIG4, LIMA1, LIMCH1, LIMD1, LIN28A, LIN54, LIN7A, LIN9, LINC00092, LINC00261, LINC00265, LINC00273, LINC00324, LINC00466, LINC00472, LINC00473, LINC00526, LINC00612, LINC01011, LINC01465, LINC01547, LINC01549, LINC01551,
LINC02381, LINC02870, LINC02875, LINC03042, LINGO1, LIPG, LIX1L, LLGL1, LLGL2, LMBRD2, LMCD1, LMNA, LMNB1, LMO3, LMTK3, LMX1A, LMX1B, LNP1, LNPEP, LNPK, LNX2, LOC100126784, LOC100128531, LOC100129620, LOC100130987,
LOC100130992, LOC100131496, LOC100131564, LOC100131655, LOC100132111, LOC100132215, LOC100132356, LOC100132891, LOC100133315, LOC100134368, LOC100190940, LOC100192426, LOC100287015, LOC100287042, LOC100287944, LOC100288748, LOC100288846, LOC100288911, LOC100289230, LOC100499194, LOC100499489, LOC100505549, LOC100505622, LOC100505666, LOC100506023,
LOC100506746, LOC100506804, LOC100507373, LOC100507557, LOC100507634, LOC100630918, LOC113230, LOC145783, LOC145845, LOC146513, LOC148709, LOC149950, LOC153684, LOC200726, LOC256880, LOC283335, LOC283731, LOC284395, LOC284648, LOC286059, LOC286189, LOC286190, LOC339593, LOC344967, LOC374443,
LOC389247, LOC401463, LOC440028, LOC440461, LOC440600, LOC643770, LOC643923, LOC644961, LOC645513, LOC646862, LOC648691, LOC648987, LOC652276, LOC728613, LOC728730, LOC728739, LOC728743, LOC729911, LOC729970, LOC730102, LONRF1, LONRF2, LOX, LOXL1, LOXL2,
LOXL3, LPAR1, LPAR2, LPAR3, LPCAT2, LPCAT3, LPCAT4, LPL, LPP, LPP-AS2, LPXN, LRAT, LRATD1, LRATD2, LRBA, LRCH1, LRCH2, LRCH4, LRFN2, LRFN5, LRIG2, LRIG3, LRP10, LRP12, LRP1B,
LRP2, LRP4, LRP6, LRP8, LRR1, LRRC1, LRRC10B, LRRC20, LRRC26, LRRC36, LRRC38, LRRC3B, LRRC41, LRRC49, LRRC4B, LRRC4C, LRRC55, LRRC56, LRRC57, LRRC58, LRRC8A, LRRC8B, LRRC8C, LRRC8C-DT, LRRC8D,
LRRFIP2, LRRK1, LRRN1, LRRN4, LRRTM1, LRRTM3, LSAMP, LSG1, LSM10, LSM11, LSM14B, LSR, LTBP1, LTK, LUC7L2, LURAP1L, LUZP2, LYN, LYPD1, LYPD6, LYPD6B, LYPLA1, LYPLAL1, LYRM1, LYSET,
LYSMD1, LYST, LZIC, LZTS2, LZTS3, MAB21L1, MAB21L2, MACF1, MACIR, MACROD1, MACROH2A1, MACROH2A2, MADD, MAF, MAFA, MAFB, MAGEF1, MAGI1, MAGI2, MAGI2-AS3, MAGI3, MAIP1, MAK16, MALAT1, MALL,
MALT1, MAMDC2, MAML1, MAML3, MAMLD1, MAN1A1, MAN1A2, MAN2A1, MAN2A2, MAN2C1, MANBA, MANEA, MAOA, MAP1A, MAP1B, MAP1LC3B2, MAP1LC3C, MAP2, MAP2K5, MAP3K1, MAP3K12, MAP3K20, MAP3K21, MAP3K3, MAP3K4,
MAP3K5, MAP3K6, MAP3K8, MAP3K9, MAP4K3, MAP4K5, MAP6, MAP7, MAP7D1, MAP9, MAPK14, MAPK1IP1L, MAPK4, MAPK7, MAPKAPK3, MAPKAPK5, MAPKAPK5-AS1, MAPKBP1, MAPRE2, MAPRE3, MAPT, MARCHF1, MARCHF11, MARCHF3, MARCHF4,
MARCHF5, MARCHF6, MARCHF7, MARCHF9, MARCKS, MARK1, MARVELD1, MARVELD2, MASP1, MAST4, MAT2A, MATCAP2, MATN3, MAX, MB21D2, MBD2, MBD5, MBD6, MBLAC2, MBNL1, MBNL2, MBOAT1, MBOAT2, MBP, MBTD1,
MC1R, MCAM, MCC, MCCC1, MCF2L, MCF2L-AS1, MCF2L2, MCHR2, MCIDAS, MCL1, MCM10, MCM3, MCM3AP, MCM4, MCM5, MCM6, MCMBP, MCOLN2, MCPH1, MCRIP2, MCTP1, MCUB, MDFI, MDFIC, MDGA1,
MDGA2, MDK, MDM4, ME3, MECOM, MED12L, MED13L, MED15, MED17, MED19, MED23, MED30, MED31, MEF2A, MEF2D, MEGF11, MEGF8, MEGF9, MEIS1, MEIS2, MEIS3, MELTF, MELTF-AS1, MEMO1, MEOX2,
MERTK, MESP2, MESTIT1, MET, METTL1, METTL21A, METTL3, METTL5, METTL6, METTL8, METTL9, MEX3A, MEX3B, MEX3C, MFAP3L, MFGE8, MFN2, MFSD11, MFSD12, MFSD6, MGA, MGARP, MGAT3, MGAT5B, MGC12916,
MGC16275, MGC45800, MGST2, MGST3, MIA2, MIAT, MICAL1, MICAL2, MICALL1, MICU3, MID2, MIDEAS, MIDN, MIEN1, MIF, MIF4GD, MIGA1, MIIP, MIMS1, MINAR1, MINDY2, MINDY4, MINK1, MIPEP, MIR10A,
MIR10B, MIR1181, MIR1204, MIR1229, MIR124-1, MIR124-2, MIR1258, MIR129-2, MIR130A, MIR130B, MIR135B, MIR141, MIR1468, MIR1469, MIR148A, MIR149, MIR153-1, MIR1538, MIR155HG, MIR17, MIR17HG, MIR183, MIR18A, MIR1908, MIR191,
MIR1915, MIR1915HG, MIR193A, MIR193B, MIR196A1, MIR196A2, MIR196B, MIR200C, MIR203A, MIR203B, MIR2110, MIR219A2, MIR219B, MIR22, MIR2277, MIR22HG, MIR2861, MIR301B, MIR3131, MIR3175, MIR3185, MIR3190, MIR3191, MIR3197, MIR3199-2,
MIR320A, MIR330, MIR34B, MIR34C, MIR3529, MIR3613, MIR3621, MIR3648-1, MIR3650, MIR365A, MIR3663, MIR3664, MIR3687-1, MIR375, MIR378D2, MIR3908, MIR3917, MIR3960, MIR425, MIR4281, MIR4323, MIR4434, MIR4449, MIR4453, MIR4453HG,
MIR4469, MIR4470, MIR4472-2, MIR4488, MIR4492, MIR4500HG, MIR4505, MIR4513, MIR4515, MIR4521, MIR4530, MIR4634, MIR4651, MIR4674, MIR4683, MIR4708, MIR4710, MIR4715, MIR4729, MIR4733, MIR4734, MIR4738, MIR4740, MIR4741, MIR4754,
MIR4757, MIR4781, MIR4783, MIR4787, MIR4792, MIR4795, MIR554, MIR564, MIR611, MIR615, MIR618, MIR636, MIR663A, MIR663B, MIR7-2, MIR760, MIR885, MIR9-1, MIR9-2, MIR9-2HG, MIR9-3, MIR92B, MIR933, MIR96, MIRLET7I,
MISO1, MITD1, MITF, MIX23, MKKS, MKLN1, MKRN2, MKX, MLF2, MLLT11, MLLT3, MLLT6, MLNR, MLPH, MLXIPL, MMAA, MMAB, MMACHC, MME, MMP11, MMP14, MMP15, MMP16, MMP17, MMP2,
MMP25, MMP9, MMS19, MN1, MND1, MNT, MNX1, MOAP1, MOB3A, MOB3B, MOB3C, MOGAT1, MOGAT3, MON1A, MON1B, MON2, MORF4L1, MORF4L2, MOXD1, MPLKIP, MPP2, MPPE1, MPPED2, MPRIP, MPZL3,
MRAS, MRC2, MRE11, MRGPRG, MRGPRG-AS1, MRM1, MRM3, MROH8, MRPL1, MRPL11, MRPL13, MRPL16, MRPL17, MRPL21, MRPL24, MRPL30, MRPL34, MRPL39, MRPL44, MRPL58, MRPS14, MRPS15, MRPS18C, MRPS2, MRPS26,
MRPS31, MRPS6, MRPS7, MRTO4, MSANTD2, MSANTD3, MSANTD4, MSC, MSI1, MSL2, MSMO1, MSRA, MSRB3, MST1P2, MSX1, MSX2, MT1A, MT1E, MT1F, MT1G, MT1H, MT1JP, MT1L, MT1M, MT1X,
MT3, MTA2, MTA3, MTARC1, MTARC2, MTBP, MTCH2, MTCL1, MTCL3, MTDH, MTF2, MTFR1, MTHFD2, MTHFD2L, MTHFS, MTM1, MTMR10, MTMR12, MTMR4, MTMR6, MTMR7, MTMR9, MTMR9LP, MTNAP1, MTNR1A,
MTRES1, MTRFR, MTRR, MTTP, MTUS1, MTX1, MTX2, MUC1, MUC17, MUS81, MUTYH, MVB12B, MVK, MXD1, MXI1, MYADM, MYB, MYBL1, MYC, MYCBP, MYCBP2, MYCL, MYCN, MYCNOS, MYEF2,
MYF6, MYH11, MYL12B, MYL6B, MYLIP, MYLK-AS1, MYNN, MYO15B, MYO18A, MYO19, MYO1B, MYO3A, MYO5A, MYO5B, MYO5C, MYO9A, MYO9B, MYOCD, MYOD1, MYORG, MYRIP, MZT1, N4BP2, N4BP3, NAA30,
NAA38, NAA50, NAAA, NAALAD2, NAB1, NAB2, NACAD, NACC2, NADK, NAGK, NAGPA, NAGS, NALCN, NALF1, NAP1L1, NAP1L3, NAP1L5, NARF, NAT14, NATD1, NAV1, NBEAL2, NBL1, NBN, NBPF1,
NCALD, NCAM1, NCAM2, NCAPD3, NCAPG2, NCBP1, NCBP3, NCDN, NCEH1, NCK1, NCK2, NCKAP5L, NCKIPSD, NCMAP, NCOA2, NCOA3, NCOA6, NCOR2, NCR3LG1, NDC1, NDEL1, NDFIP2, NDNF, NDRG1, NDRG2,
NDRG4, NDST3, NDUFA6, NDUFAF3, NDUFAF5, NDUFAF6, NDUFB10, NDUFB2, NDUFB3, NDUFC2, NDUFC2-KCTD14, NDUFS2, NDUFS3, NDUFS7, NEBL, NECAB1, NECAP2, NECTIN2, NECTIN3, NECTIN3-AS1, NEDD1, NEDD4L, NEFH, NEFL, NEFM,
NEGR1, NEIL2, NEK2, NEK5, NEK7, NEK8, NELFA, NELFB, NELL1, NEMP2, NENF, NEO1, NES, NET1, NETO1, NETO2, NEU1, NEURL1, NEUROD1, NEUROG1, NEUROG2, NEUROG3, NEXMIF, NEXN, NF1,
NFAT5, NFATC1, NFATC2, NFATC3, NFATC4, NFE2, NFE2L2, NFE2L3, NFIA, NFIC, NFIL3, NFIX, NFKB1, NFKB2, NFKBIA, NFKBIB, NFX1, NFXL1, NFYC, NGDN, NGF, NGFR, NHLRC2, NHLRC3, NHS,
NHSL1-AS1, NHSL2, NHSL3, NIBAN1, NID1, NID2, NIF3L1, NIM1K, NIN, NINJ1, NIPAL1, NIPAL2, NIPAL4, NIPBL, NIPSNAP2, NIPSNAP3A, NIT2, NKAIN2, NKAIN3, NKAIN4, NKIRAS1, NKX1-2, NKX2-1, NKX2-2, NKX2-3,
NKX2-4, NKX2-5, NKX2-6, NKX2-8, NKX3-1, NKX6-1, NKX6-2, NKX6-3, NLGN1, NLRX1, NMD3, NME1, NME1-NME2, NME2, NME6, NMI, NMNAT1, NMRAL1, NMRK2, NMU, NNT, NOAZFP, NOC4L, NOCT, NODAL,
NOG, NOL3, NOL4, NOL4L, NOLC1, NOP14, NOS1, NOS1AP, NOTCH1, NOTCH3, NOTO, NPAS2, NPAS3, NPAS4, NPBWR1, NPFFR1, NPHP4, NPNT, NPPC, NPR1, NPR3, NPTN, NPTX2, NPY, NPY2R,
NPY4R, NPY5R, NQO1, NR0B1, NR1D2, NR2C1, NR2E1, NR2F1, NR2F2, NR3C2, NR4A2, NR4A3, NR5A2, NR6A1, NRARP, NRCAM, NRG1, NRG2, NRG3, NRGN, NRIP1, NRIP3, NRK, NRN1, NRP1,
NRP2, NRSN2, NRXN1, NRXN2, NSD1, NSD2, NSD3, NSFL1C, NSG1, NSL1, NSMAF, NSMCE3, NSMCE4A, NSUN7, NT5C1A, NT5E, NTF3, NTMT2, NTN1, NTN4, NTNG1, NTNG2, NTRK2, NTRK3, NTSR1,
NTSR2, NUAK1, NUCKS1, NUDCD1, NUDT18, NUDT6, NUDT8, NUDT9, NUF2, NUP155, NUP42, NUP50, NUP54, NUP85, NUP98, NUSAP1, NUTF2, NVL, NWD2, NXNL2, NXPE3, NXPH1, NXPH2, NXPH3, NXPH4,
NYAP1, NYNRIN, OAF, OAT, OBI1, OCIAD2, OCLN, ODAD2, ODF2L, ODR4, OGA, OGDH, OGDHL, OGFRL1, OGT, OIP5, OLA1, OLFM3, OLFML2B, OLFML3, OLIG1, OLIG2, OLIG3, OLMALINC, ONECUT1,
ONECUT2, ONECUT3, OPA1, OPCML, OPHN1, OPRK1, OPRL1, OPRM1, OPTN, ORAI1, ORC4, OSBP, OSBPL10, OSBPL1A, OSBPL3, OSBPL6, OSBPL8, OSGIN2, OSR1, OSR2, OST4, OSTM1, OTP, OTUB1, OTUD1,
OTUD3, OTUD4, OTUD7B, OTULIN, OTX1, OTX2, OTX2-AS1, OVOL1, OVOL2, OXCT1, OXGR1, OXR1, OXSR1, P2RX5, P2RX5-TAX1BP3, P3H2, P3H3, P3H4, P4HA1, P4HA2, P4HTM, PABIR1, PABPC1, PABPC4, PABPC5,
PACRG, PACSIN3, PADI2, PAFAH1B2, PAFAH2, PAG1, PAGR1, PAICS, PAIP2, PAK1, PAK2, PAK3, PAK5, PALD1, PALM2AKAP2, PALS1, PAM, PAMR1, PAN2, PAN3, PAN3-AS1, PANK1, PANK2, PANK3, PANX1,
PAPLN, PAPPA, PAPSS1, PAPSS2, PAQR3, PAQR4, PAQR8, PARD3, PARD3B, PARD6A, PARD6B, PARK7, PARM1, PARP1, PARP14, PARP16, PARP2, PARP6, PARP8, PARP9, PARVA, PASK, PATJ, PATZ1, PAX1,
PAX2, PAX3, PAX5, PAX6-AS1, PAX7, PAX8, PAX9, PAXBP1, PAXBP1-AS1, PBRM1, PCBD2, PCBP4, PCCA, PCDH1, PCDH10, PCDH17, PCDH19, PCDH20, PCDH7, PCDH8, PCDH9, PCDHAC2, PCGF1, PCID2, PCIF1,
PCK2, PCLO, PCM1, PCMTD1, PCNA, PCNA-AS1, PCNX1, PCNX2, PCOLCE2, PCOTH, PCP4L1, PCSK1, PCSK2, PCSK5, PCSK9, PCTP, PCYOX1L, PCYT1A, PDCD10, PDCD11, PDCD4, PDE10A, PDE1B, PDE1C, PDE3A,
PDE3B, PDE4A, PDE4B, PDE4DIP, PDE5A, PDE6D, PDE7A, PDE8A, PDGFA, PDGFC, PDGFD, PDGFRL, PDHB, PDIA4, PDIA5, PDK1, PDLIM1, PDLIM2, PDLIM3, PDLIM7, PDP1, PDPN, PDS5A, PDX1, PDZD4,
PDZD7, PDZD8, PDZD9, PDZRN3, PDZRN4, PEG10, PELI2, PELO, PENK, PER2, PERP, PES1, PEX12, PEX13, PEX2, PEX39, PEX5, PEX5L, PFAS, PFDN4, PFKFB3, PFKFB4, PFKM, PFKP, PGAP1,
PGAP2, PGAP4, PGAP6, PGBD4, PGCKA1, PGD, PGGT1B, PGLS, PGM1, PGM2, PGM3, PGPEP1, PGR, PGRMC1, PGRMC2, PHACTR4, PHETA1, PHF13, PHF19, PHF2, PHF20L1, PHF21A, PHF23, PHGDH, PHLDA1,
PHLDA2, PHLDA3, PHLDB1, PHOX2A, PHOX2B, PHPT1, PHTF1, PHTF2, PI4K2B, PI4KA, PIANP, PIAS2, PIAS3, PIBF1, PIERCE1, PIEZO1, PIGM, PIGO, PIGP, PIGS, PIGW, PIGX, PIGY, PIGZ, PIK3AP1,
PIK3IP1, PIK3R1, PIK3R3, PIKFYVE, PIM2, PIP4P2, PIP5K1B, PIPOX, PITPNB, PITPNC1, PITPNM3, PITX1, PITX2, PJA2, PJVK, PKD2, PKDCC, PKHD1L1, PKIA, PKM, PKN2, PKN3, PKNOX2, PKP4, PLA2G12A,
PLA2G3, PLAA, PLAAT3, PLAAT5, PLAC9, PLAT, PLAU, PLBD1, PLCB1, PLCB4, PLCE1, PLCG2, PLCL1, PLCL2, PLCXD1, PLCXD2, PLD1, PLD5, PLEC, PLEKHA1, PLEKHA3, PLEKHA6, PLEKHA7, PLEKHA8, PLEKHA8P1,
PLEKHB1, PLEKHD1, PLEKHG2, PLEKHG3, PLEKHG6, PLEKHH3, PLK1, PLK2, PLK3, PLLP, PLOD2, PLPBP, PLPP1, PLPP2, PLPP5, PLPP6, PLPPR1, PLPPR5, PLS1, PLS3, PLSCR1, PLSCR3, PLSCR4, PLXDC2, PLXNA2,
PLXNA4, PLXNC1, PLXND1, PM20D2, PMAIP1, PMEPA1, PNKP, PNMA1, PNMA2, PNMT, PNO1, PNP, PNPLA4, PNPLA5, POC1A, POC1B, POC1B-GALNT4, PODXL, POFUT3, POFUT4, POGLUT2, POLA1, POLD3, POLD4, POLDIP3,
POLE4, POLG, POLI, POLK, POLR1D, POLR1F, POLR1G, POLR2I, POLR3D, POLR3F, POLR3G, POLR3H, POP4, POPDC1, POPDC1-AS1, POR, POU2AF3, POU2F2, POU3F1, POU3F2, POU3F3, POU4F1, POU4F2, POU4F3, PP12613,
PP14571, PPA1, PPA2, PPARG, PPARGC1B, PPAT, PPFIA2, PPFIBP1, PPFIBP2, PPIB, PPIC, PPID, PPIG, PPIH, PPIL3, PPIL6, PPL, PPM1E, PPM1H, PPM1J, PPM1K, PPM1L, PPME1, PPP1R12A, PPP1R12B,
PPP1R13B, PPP1R13L, PPP1R16B, PPP1R1B, PPP1R3B, PPP1R3E, PPP1R3G, PPP1R7, PPP1R9A, PPP1R9B, PPP2R1B, PPP2R5A, PPP2R5B, PPP3CA, PPP3CA-DT, PPP3CC, PPP4R3A, PPP6C, PPP6R1, PPRC1, PPT1, PRAC1, PRAC2, PRAME, PRC1,
PRCP, PRDM1, PRDM11, PRDM12, PRDM13, PRDM14, PRDM16, PRDM5, PRDM6, PRDM8, PRDX1, PRDX6, PREP, PREPL, PREX1, PRICKLE1, PRIM1, PRIMA1, PRKAA1, PRKAA2, PRKAB2, PRKACB, PRKAG2, PRKAR1A, PRKAR2B
